# regulation of lymphocyte differentiation

Organism: Danio rerio
Source: Gene Ontology annotations
Aspect: biological process
Evidence codes: IMP mutant phenotype

Any process that modulates the frequency, rate or extent of lymphocyte differentiation.

Genes annotated directly (2):
- bcl6aa (BCL6 transcription repressor aa): acts upstream of or within, IMP PMID:36389136
- stat5a (signal transducer and activator of transcription 5a): acts upstream of or within, IMP PMID:36995466

Further genes annotated to more specific terms (16):
ambra1b, phf6, mettl3, kat2a, opa1, sh3rf1, med14, loxl3b, brd4, loxl3a, nfam1, irf7, ambra1a, cyria, ddx46, ndrg1b

Identifier: GO:0045619
Parent terms: is a regulation of lymphocyte activation; is a regulation of leukocyte differentiation
Regulates: regulates lymphocyte differentiation
Child terms with annotated genes: regulation of B cell differentiation (1); regulation of T cell differentiation (15); negative regulation of lymphocyte differentiation (2); positive regulation of lymphocyte differentiation (5)
